Gene list: MP_DECREASED_DENDRITIC_SPINE_NUMBER
Species: Mus musculus
Database: MSigDB 2026.2.Mm, Mammalian Phenotype Ontology
Description: fewer than the expected number of spines on a given dendrite
Exact source: MP:0021018

Members (9):
- Capza2 (capping actin protein of muscle Z-line subunit alpha 2)
- Supt16 (SPT16, facilitates chromatin remodeling subunit)
- Calhm2 (calcium homeostasis modulator family member 2)
- Ip6k3 (inositol hexaphosphate kinase 3)
- Foxo6 (forkhead box O6)
- Rnf112 (ring finger protein 112)
- Vcp (valosin containing protein)
- Inka2 (inka box actin regulator 2)
- Csmd3 (CUB and Sushi multiple domains 3)
